Organism: Homo sapiens
Source: DGIdb

Targets (4):
- CYP3A4 (cytochrome P450 family 3 subfamily A member 4): DTC
- CYP2C9 (cytochrome P450 family 2 subfamily C member 9): DTC
- CYP2D6 (cytochrome P450 family 2 subfamily D member 6 (gene/pseudogene)): DTC
- KRAS (KRas proto-oncogene, GTPase): inhibitor; ChEMBL

Compound: VANIPREVIR
